microRNA: cfa-miR-208a
Species: Canis lupus familiaris
Database: miRDB v6.0
Method: targets predicted by MirTarget, scored from 50 to 100; a score above 80 is most likely real

Predicted targets, score 80 to 90 (11):
HOXD3 IKZF2 LRRTM1 MACROH2A1 NLK PTPN4 RAB38 RALYL STC1 UBE2V1 UBE2V2

Predicted targets, score 90 to 100 (7):
CIP2A, CSNK2A2, ETS1, FOXN2, MTF2, NBEAL1, OSBPL1A

Transcript models since retired from RefSeq, score 80 or more (31):
XM_003431631, XM_005615425, XM_005619569, XM_005621914, XM_005621915, XM_005622133, XM_005624991, XM_005626557, XM_005626558, XM_005631906, XM_005640344, XM_005640347, XM_005640615, XM_014106824, XM_014108550, XM_014109203, XM_014110218, XM_014110219, XM_014110220, XM_014111087, XM_014111089, XM_014111090, XM_014111091, XM_014111451, XM_014111485,
XM_014111499, XM_014111515, XM_014113291, XM_014121426, XM_014122778, XM_541002
